# HP_BODY_ODOR

Organism: Homo sapiens
Source: MSigDB 2026.2.Hs, Human Phenotype Ontology

Body odor. A perceived unpleasant smell given off by the body. [https://orcid.org/0000-0002-0736-9199]

Members (6):
ACAT1 DMGDH FMO3 GPR101 IVD SPINK5

Exact source: HP:0500001
